# mesenchymal cell migration

Organism: Danio rerio
Source: Gene Ontology annotations
Aspect: biological process
Evidence codes: IGI genetic interaction

The orderly movement of a mesenchymal cell from one site to another, often during the development of a multicellular organism.

Genes annotated directly (2):
- hmcn2 (hemicentin 2): acts upstream of or within, IGI with ZFIN:ZDB-MRPHLNO-100528-8, ZFIN:ZDB-MRPHLNO-121030-1 PMID:22771579
- fbln1 (fibulin 1): acts upstream of or within, IGI with ZFIN:ZDB-MRPHLNO-100528-8, ZFIN:ZDB-MRPHLNO-121030-1 PMID:22771579

Further genes annotated to more specific terms (56):
pdgfra, fn1a, lef1, krt18a.1, rax, foxd3, capzb, krt8, sema3aa, pdgfrb, chd7, phactr4a, foxe1, zfhx4, col18a1a, sema3ab, phactr4b, sema3e, atp6v0a1a, sema3d, nrarpa, erbb3b, alx3, pard3ab, mmp17b,
foxc1b, foxc1a, hdac4, sema3c, lrp5, hmgcrb, glrx2, pdgfaa, cdh2, pak1, nrp1a, gdnfa, rcc2, rab11fip2, radil, tbx1, ttc8, tncb, chd8, masp1, wdr11, prickle1b, coro1ca, acvr2aa, nusap1,
alx1, ovol1a, ocrl, colec11, pax6b, cep41

Identifier: GO:0090497
Parent terms: is a ameboidal-type cell migration
Child terms with annotated genes: neural crest cell migration (56)
